egg
Homo sapiens, Harmonizome dataset TISSUES Text-mining Tissue Protein Expression Evidence Scores

The hard-shelled reproductive body produced by a bird and especially by the common domestic chicken; also: its contents used as food. (BRENDA Tissue and Enzyme Source Ontology, BTO_0000369)

Set type: tissue
Association: protein-tissue associations from automated text-mining of biomedical literature
Measurement: association by text-mining

Genes (1343):
LYZ, AFP, CSNK2B, ALB, FRY, CSN1S1, TES, SPAG7, LALBA, LRP2, CUBN, SALL4, GPC3, TF, FCRLB, BICD1, TAL1, KLF1, CLEC3A, ALPG, ALPP, ALPL, CLEC2B, CLEC10A, RUNX1,
GATA2, PLA2G1B, TTR, FCGRT, APOA1, MB, CDH5, APOB, NMT1, CD34, LMO2, LPA, CAT, INS, RNASEH2A, MRC1, MYB, MGAM, HBG2, VMO1, HBE1, SOX17, SPTA1, IGF2, ACP3,
RNASE1, STAU1, GATA6, VCL, CHRFAM7A, NOTCH1, FN1, HSPA9, CALB1, GATA4, CD4, SOD2, LCAT, CD79A, IHH, BMP4, FTH1, CTSC, APOE, SLC25A19, EMCN, TSPO, DNAH8, FTL, AHR,
MLN, ETV2, GLB1, CST4, FUT4, SLC39A4, PRPF38A, LDLR, KLHL2, CBLIF, NANOG, CSF1R, KITLG, OTUB1, ENGASE, GAST, SLC75A1, CTSD, EME2, UBR4, FYTTD1, TGFB1, ERICH1, GPX1, HOXB4,
GPX5, SLC23A3, GPX4, ATG13, CP, NID1, MTTP, ACE, LTF, SMAD5, CGRRF1, BPIFA1, RBM22, SOX2, HBB, EPOR, PTH, SDF4, EDIL3, MECOM, GC, TIE1, ITGA6, KLF10, LAP3,
ESR1, MDFIC, MNX1, HLA-B, ASTL, KCNK2, CPXM1, TRIM46, FLT1, MEPE, IGF1, SEH1L, PSG9, HBA2, SLC39A5, ECEL1, CDX2, COG2, RNF141, HMGA1, HBA1, SPTB, CTSL, CD44, RHBG,
QSOX2, EFNB2, GPI, PHLDA2, IGHV3-30, CTSB, IGLJ2, OVCH2, APOC3, CTSS, SPP1, SERPINB1, DLL1, CCK, FOXF1, KDR, TGFBR2, BPI, IFITM2, VEGFA, NUMBL, SNX13, ASCL2, ENPP2, RNF24,
SERPINB6, SNX2, CSH1, TTC12, PNPLA1, FLT3, SALL2, DNAH14, DNAH12, ARHGEF15, EGFR, MPL, CSH2, LGMN, ADAT3, HAND1, GCG, GFI1B, IGKV1D-42, CLEC4F, SERPINA4, THSD1, HMGCR, GPR162, P4HB,
CHD1, CREBL2, APOA2, ITGA5, F2, KRT7, QKI, IGLJ3, MRPL49, POU5F1, PNLIP, EPO, STAB2, DNAH5, NRP1, TAGLN, PLA2G2A, S100G, STX1A, GOT2, RAPGEF2, LPO, PFN4, TP53, CLPS,
SFTPB, THPO, NR6A1, PGLYRP2, HIF1A, TRPV6, SEPTIN7P2, DAB2, EXT2, DOT1L, SKP1, PRSS1, HAND2, GUCY1B2, GUCY1A2, MMP23B, AGTR2, AGAP2, RFK, HP, HAUS3, QSOX1, IGHE, TYR, VILL,
CTSH, MS4A2, GSTA3, CGNL1, GSTA4, GSTA2, GALNT1, CDH1, HPR, GSTA1, HNRNPDL, GATA1, GYPE, ITGA2B, THY1, REL, KMT2A, TSPY1, CHRD, PNPLA4, TUBA1C, HPX, KDM8, CST1, VDR,
PRSS3, IGLV7-43, THUMPD1, PFN2, TEAD1, DNAH9, ANGPTL1, EGFL8, FGF2, PFN1, WDR20, SH2B3, EXT1, IL34, ACVRL1, PKM, LGALS7, HNF1A, HNRNPC, NUDT5, CGGBP1, CTRB2, FAM3B, CST3, PRSS58,
HBZ, ARNT, DYNC1H1, APOA4, TUB, CDX4, HMCES, CRCP, SAGE1, PAXIP1, CTRB1, RASGEF1A, FOXL2, HSPA4, SEPTIN4, B3GALT6, TMLHE, SLC5A11, GDF3, SLIRP, PRDM6, PHOSPHO2, PGK1, SMAD2, STX2,
ALLC, B2M, TTPA, LCN8, AHCTF1, FMO3, SMARCA4, GAGE12G, SNRPN, GGT1, USP29, TSPY3, TSPY10, DGCR8, ABCB6, MAS1, TRIM37, RPTOR, DARS1, BMP2, WNT16, UTF1, TBATA, TMEM132D, SRI,
GADD45G, POU5F1B, TNF, RAD9A, FGF4, STK3, CSF2, EPHB4, WDR72, PIWIL1, LATS1, LXN, GTF2H1, ATF7IP, TRAC, ALDH1A2, PAX8, CIAO1, HOXB9, DGKI, CDKN1C, SPRY4, ACTG1, LPL, BATF3,
PIK3IP1, SIAE, DROSHA, MKLN1, PPCDC, CYP2B6, B3GAT3, BBS2, SLC39A8, IGF2R, HOXA9, RPL6, PSMA7, SERPINB11, HMGA2, TFAP2C, ESAM, PAXBP1, TSKU, JAG1, SLC30A1, TRIM47, HHLA1, DYRK1A, FOS,
FBXO3, CNGB1, DRD1, CUTA, ANGPTL5, TXN, ZFYVE27, CYP4V2, LYL1, SEMA6A, ACTB, FECH, LGALS1, APCDD1, ITGA2, ACHE, DLK1, THAP11, PDGFRA, SLC30A4, DDX47, PITX2, GSR, VWF, GUCY2F,
TMPO, STK26, TGFBR1, UAP1, ST8SIA2, CDIPT, ASNS, HSD11B2, CPOX, NOG, MARCHF8, BEST1, IRX3, RPL9, LRRN1, GOT1, CTSG, G6PC1, AURKB, SLC43A1, TNRC6A, AP1AR, CYP1A1, RHOJ, GGT2P,
MDFI, DECR1, LRRTM1, PCTP, NTPCR, EXOC6, CDH2, ALCAM, CASP3, JUN, OTX2, SLC13A4, FSCN1, VEZF1, CUL1, RBP1, CBX5, NEK2, GMFG, PEX13, WRNIP1, PEX3, AGT, ANK1, DAND5,
ERLIN2, RUNX1T1, BCAS2, PTBP3, TSPAN2, TNFRSF8, NOTCH2NLA, LCN1, CDR2, SMAD9, NONO, CFL1, BTD, NOTCH2, PIK3C3, SERPINA1, SCN2A, HNF4A, TCIRG1, FBLIM1, MYOD1, BMP1, NOTCH4, G6PD, PATZ1,
LGALS4, RASAL1, SCX, DOK4, TENM2, H3-7, HBD, OTC, VCAM1, FOXM1, WNT11, CDC42EP2, LHX1, WNT1, DYNC1LI1, FGF1, ISM1, ACVR1B, DAAM1, DPPA4, EOMES, MYF5, DHRS3, FOXK2, IQGAP2,
FRZB, EVL, DPPA2, FOXO6, ENOX1, LHX3, FOXK1, SPRY1, LDLRAD4, FGF8, SCPEP1, WNT3, TCEA1, ACTC1, FZD7, BEST2, ITGA3, PCDH8, QRSL1, SOX3, MARK3, FGF3, GATM, FMN1, DDX4,
MT-ATP8, ATRN, RALB, ZNF84, WNT6, RFX3, PCDH11Y, CRLF1, NKX3-2, PCDH11X, RALGDS, ADAM19, TBX6, MTSS1, GABARAP, TBX2, SIX3, AKAP12, CD59, FOXG1, LEFTY2, ECM1, ADA2, TCF21, IQGAP1,
MYOCD, HMX3, TUBA1A, SHH, MMP21, UNCX, ALX1, YWHAE, FGF9, CNBP, TBP, FZD5, FST, CGN, MSC, LHX6, MSX1, TBX15, NALCN, LBP, LY75, ELAPOR2, NANOS2, CSGALNACT1, PAX2,
ZNF85, FOXL1, HHEX, H2AC20, H2AC18, H2AC19, TMPRSS13, SMAD6, SGPL1, EPHB3, FZD1, ZIC3, NSUN2, RAB18, CHPF, LHX2, GBX1, MYL2, FOXH1, GPC4, GCAT, CDK9, ZCCHC24, RFTN2, MAPKAPK2,
CDK20, HIPK1, JUP, CRB3, OPN3, EDF1, EIF5, BAIAP2, SIX1, FOXO4, RAB2A, TBPL1, KLF2, NHLH2, CPEB1, HOXD1, PRDX4, PCDH18, CAMSAP2, DTX1, PATE1, FOXD3, PBX1, NOTUM, EN2,
KIF3A, EGOT, OTP, H2AC14, H2AC7, H2AC12, H2AJ, AXIN1, FOXO3, MACROH2A2, H2AC17, CDC42SE1, H2AB1, H2AZ2, H2AB2, H3-3B, H3-3A, H2AC11, CDC42SE2, ARF6, H2AC8, H2AC4, BMX, GM2A, ZIC2,
CYP26A1, MACROH2A1, GMNN, ITGB1, CES2, FOXB1, ELAPOR1, RARG, MYC, MOSPD2, FOXJ1, PRDM1, STRN3, ZNHIT2, WNT8B, CUX1, DKK1, FOXR1, CDC42, KEL, RIPPLY3, RBM24, LMAN1, HOXB1, PRMT5,
PKD1L1, TCN1, NR2C2, CTNND1, MRAS, PAX6, WDR77, ALDOA, TARBP2, SALL1, FOXA2, RALA, VGLL1, H1-5, SLCO1B3, PDCL, REG1A, DUSP12, EPHA4, ULK1, DMRTA2, HAVCR2, RARRES1, ZIC1, VSX1,
UBC, VANGL2, GATA5, MSH6, RPS27A, ZKSCAN7, PKD2, FEZF1, MAEL, VGLL4, SYNE1, HIRA, ABCB7, FOXN2, PRPF3, EVX2, PBX4, UBB, SRC, MYO6, WNT3A, CRYBA4, CFI, MECR, WDR48,
KIFBP, AZU1, ZBTB4, PRLHR, ETV4, FBF1, H1-2, GBX2, DBF4, RPL4, H2BC26, H2BC18, NAA15, KLF17, BMP7, H2BC9, SOX6, H2BC5, HESX1, H2BC1, LBX2, ITPR3, KIF4A, HNRNPF, RBM4,
SH3RF1, DUSP8, WEE2, SBK1, FGFR1, RNGTT, H2BC7, H2BC4, SLC26A9, CDC45, POPDC1, ADCY7, CALM3, ZNF503, HEXB, SFRP1, HNF1B, WASH7P, SLCO1C1, DSPP, HOXA1, WASHC1, MIRLET7A3, EEF1D, ARHGEF11,
H1-0, WASH6P, PPT2, DLX5, LZTS2, ITPR1, BARHL2, OTOP1, CIRBP, SPIN1, GPANK1, RPE, PKN2, DNAJC16, SCNN1D, FZD9, EIF4A3, ZMYM2, RECQL4, PCDH15, OPHN1, FAT3, CPEB3, ALDH9A1, GSC2,
FEZF2, BMP8B, WNT2, GUCY1A1, PHEX, EVX1, HTN3, APOC1, CTBP1, DGKB, SPARCL1, MCM6, CAD, TNKS2, DGKE, FOXN3, SMAD7, SEC14L2, SMURF1, BPTF, TYRO3, MDK, SCNN1A, KCTD15, LST1,
H1-1, SPAG1, EXOSC10, PUM1, DKC1, MTO1, GRB14, REV3L, NKX1-1, PLCZ1, MXD1, GUCY1B1, CCDC34, LIN7C, ENTPD8, LEF1, PARD6B, PFDN4, SEMA6D, SLCO1A2, RBX1, PUM2, RP9, LSM4, ZEB2,
FZD3, SMN2, BST1, H1-4, ENTPD5, ETS1, CTDSP2, GGN, DLX3, ATP11A, UNC5C, OLFM1, SIX4, CLCN2, PRTN3, MAG, LMBRD1, WNT2B, SNW1, SSR2, CDC27, FGFBP1, CER1, REV1, FTSJ1,
PFKFB4, APOC2, AGO1, SLURP1, CREB3L2, OTX1, DHCR7, MTCH2, NOVA1, SPO11, CALCA, FOXC1, MAP3K10, ENTPD3, DFFB, TPO, GRHL3, TRPM1, OLIG3, KREMEN1, COPE, HPCA, RHOD, PCCB, GHR,
JPT1, SKI, INHBA, GAS7, DMBX1, FGFR2, BMP6, OVGP1, CHD3, SEC61A1, HACD3, ARTN, DNAJC15, KRT81, KLK1, BAGE2, HTN1, GDF1, SUMO1, GCOM1, H1-10, LAMC2, FXR1, PARD3, LGALS3,
TRAF2, PDIA2, PPCS, TRIP12, PTCH2, CST5, SYCP3, ARHGEF9, FABP5, CD69, MRS2, SOX1, APAF1, TRPM3, ACAA1, NOL3, ICAM1, SUMF2, FOXN4, PFKFB1, CD48, GPRC5A, SLC39A6, THBS4, CCT6A,
WNT8A, TLE1, RUNX3, DAG1, GPRC5B, ACVR2B, CA2, MEF2C, AKAP1, TUBA4A, NUDC, CNTLN, PTPRB, TGM2, LYPLA1, EPB41L3, AIRE, FBLL1, STRN, SLC3A2, PTPN2, GNAS, PRP4K, FYN, G6PC3,
EEF1A1P6, ERCC3, RAD52, ABHD2, GLS, MAGEE1, SRPX2, NDRG1, TLK1, MAN1A1, NASP, REM1, UBR2, COLEC10, PIGY, WEE1, CLCN5, NKX2-1, ZP1, MAP3K3, RANBP1, NPR2, AZIN1, HM13, CTSF,
FES, CYP7A1, TOB1, SMARCE1, FUCA1, RCAN1, HEY1, PAF1, UNC45B, GZMH, CST2, ANPEP, CYB5A, WNT9A, GATA3, ITGB5, STK4, CA10, SYNPO2, SLC13A1, PKLR, SFRP2, GAP43, SMARCC2, CCKAR,
CDC6, USP9X, SCNN1B, ZFP36L2, HEMGN, TMEM11, EMB, HLA-DMA, RHOA, PFAS, TBX5, C1R, SOX15, INHA, GPR176, HSPG2, CCNE1, COBL, KRT86, PINX1, SIAH2, MAP4K5, YAP1, SSRP1, KRT84,
SERPINA5, PTP4A2, PKD2L1, PRKD3, BGLAP, EYA2, BUB3, PAX3, EPAS1, LRP8, IMPDH1, DHDH, PLK4, DMRT1, SURF1, BAK1, GLS2, AMOT, FOXRED1, ABHD5, NR5A1, BMPER, ZNF185, H4C3, H4C2,
H4C1, H4C6, H4C5, H4C4, H4C12, H4C11, H4C9, H4C8, ANXA1, RNF4, H4C15, H4C14, H4C13, H4C16, NEXN, MAPK14, CXXC1, BRD7, PODXL, TRADD, ZNF331, SEMA6C, ATP6V0A1, LECT2, FOXI1,
GSX2, PIWIL2, HLA-A, C1S, C1QA, VAV1, ACVR1C, RTKN, LCTL, TPM2, LIPA, MT4, CRYGD, HOXD3, ZFAT, TLE4, FGFR3, FOXA3, COL11A1, STX1B, CFAP74, GRID2, PSMA2, ANGPT1, TYRP1,
NGDN, SRY, HSD17B7, GCSH, MARCKSL1, GSC, EIF2B1, TNFSF8, SNX1, POU3F3, HSPA8, TRAF4, PFKFB2, ZP4, KCNAB2, EEF1A1, CALB2, ENG, NFE2L3, SLC20A1, NPAT, METAP1, FGF23, FZD10, MRTFB,
TLE5, NEUROD1, AACS, FKBP10, EP400, IL7, EXO1, PGF, GTF2IRD1, HK1, MMP15, GAGE12F, CDR1, TSPAN1, TRO, SACK1D, ID4, EN1, ACR, PDPN, ITPA, DLX4, UPF1, TERT, ILF3,
PDGFRB, ENTPD1, CD19, ZNF148, CRYAA, LARGE1, PCDH7, GK, LUM, LTA, ABCE1, NBPF1, SLC19A3, CALM2, CT45A1, FZD8, CALM1, DHRS2, ATP2B1, WNK1, CASP5, SMARCA1, IL1B, OGA, COASY,
HPN, RELN, PPT1, TPM1, TAF8, MYCN, MAN2C1, STATH, HDX, NPHP4, DDX24, PPP1R1A, HSP90AA1, NFIB, ANXA6, MANBA, SNRNP40, RIPK4, CSTB, IDS, LIN28B, CREBBP, MAP4, DKK3, JMJD6,
WNT5A, CNN1, SIK1, NFIA, HDLBP, SCNN1G, PCSK7, NR1D2, SLC9A3, ROM1, USE1, AGPS, TNKS, TST, IL2RA, KRT20, KLF6, AANAT, MYEF2, KIT, CHIA, KLF3, ZMIZ1, PDCL2, KRT18,
UBR5, SHB, FGFR4, TGFBR3, DGAT1, ADAM22, SP3, ELAVL4, PLXNA1, FUT6, GDF11, ALDH1A3, RBFOX1, ILK, CIB1, CA1, HOXC6, KDM6A, HOXB3, FUT2, UBP1, IDH2, DLX6, DMTN, PTPRC,
CARD17P, DMRTA1, HES6, SLC26A7, KRT83, DUSP5, HADHB, RGMB, KDM6B, RAG1, GPER1, HRAS, MTF1, FBXW7, MIER1, LDB1, SLC17A5, MARK2, FUS, ITGB8, CLDN11, CASP2, SLC14A2, CHAD, YY1,
SERPINB5, SEPTIN5, TCL1A, ST14, GGT6, LAMA1, LEPR, SOAT1, DDX19B, DKK2, BIRC6, GADD45B, F2R, MYH6, TNFSF11, GGTLC1, CLEC12A, TBR1
